Transcription factor: NR4A1 (nuclear receptor subfamily 4 group A member 1)
Species: Homo sapiens
Database: ChEA3 tissue library, other lower GI
Content: genes co-expressed with the factor in samples of this tissue

Co-expressed genes (300):
KLF2, FOSB, ATF3, CSRNP1, C11orf96, CCN1, NR4A3, EGR1, CTSG, CH507-42P11.8, ZFP36, JUNB, DUSP1, BTG2, PER1, JUND, DPT, EGR3, GEM, EGR2, RP11-761N21.2, KLF4, CMA1, ITIH5, RTP5,
TRIB1, TPSAB1, HDC, MAS1L, RP11-96J15.1, WNT9A, PLXNB3, HES4, CPA3, LMNA, TDRD10, MAP3K14, BHLHE40, DUSP5, PRIMA1, HMCN2, CXCL2, KDM6B, GPR17, AC255361.1, PDLIM3, DUSP8, MAFK, ADCYAP1, NR4A2,
TPPP, FOS, RCAN1, CEBPD, HAS1, DNM1P28, SLC8A2, CSF1, CCN2, CNGA3, RHOB, NFATC1, SOCS3, KCNQ4, SMYD1, GALR2, APOLD1, HSPB8, HBEGF, KDM5D, RTL3, FGF16, AC234582.2, TNFAIP3, TNXB,
NFKBIA, AOC3, RNF122, IQCJ-SCHIP1, PLIN4, ITPKB, NTM, PKD1P1, TSPAN11, NPIPA3, RGS1, C1QTNF3, EBF2, ACKR3, JUN, RP4-641G12.4, PPP1R15A, DDX3Y, ADAMTS14, EHBP1L1, RPL30P4, EMP1, PLN, PIM1, ARHGAP4,
RBPMS2, NTSR1, RPL6P5, RP11-64B16.2, LILRB5, ASB2, C7, TBC1D3K, NPAS4, NFASC, DEFA5, PCP4L1, HOXC8, PLCB2, PGM5, DPEP1, IL10RA, SEMA3B, BOC, ITGA7, MMP23A, MAS1LP1, FHL1, MRGPRD, CCL21,
TP53INP2, IL4R, IRF2BPL, IRF1, RALGDS, CRY2, BCL3, MYH11, JDP2, IRF8, AQP1, TPSB2, MIDN, MIDEAS, SPEG, ACACB, CSF1R, CBX7, CYTH1, WNT11, TAMALIN, CSRP1, FCER2, GAS7, NFKB2,
HOXC6, TSPAN18, RP11-438L7.3, MMP19, MICAL3, CEBPB, CCL2, GPR31, HMX1, NPTX1, SOX10, ICAM1, ATP1A2, MIB2, SIGLEC1, RP11-641D5.1, VEGFD, DNASE1, PLEKHG4, HRH3, OR2B11, EFHD2, MCAM, IGHD, KCNA1,
SACK1D, CES5A, CMIP, EEF1DP5, PPP1R16B, DES, TNK2, TMC8, MMP23B, PI16, CYCSP39, CAMK2G, RLBP1, NGFR, NKX2-3, ATOH1, LDHAP4, METRNL, CASQ2, TPM1, ABHD17A, UBA7, RASSF5, PPIAP9, ZNF331,
SLC29A1, SLC23A1, SIK1, THBS4, RGS5, CPO, MICALL2, DPYSL3, AC010086.1, ACE, DEFA6, DEFA4, CD74, USP9YP2, TTC24, CCL11, SYNPO, LENG8, SLC18A3, H1-10, HLA-DPA1, SLCO2B1, DCANP1, PECAM1, FOXF1,
MUC3A, CD34, MEOX1, SRF, VSIR, GUCA2A, TSPAN2, SIPA1, MCF2L, CCDC9B, GATA1, AKAP17A, PIM3, RASAL3, CNN1, TAGLN, SMPX, CCDC80, REG3A, URAD, TNFRSF14, CDH5, FLT4, CCDC69, FTH1P15,
ADH1B, MAFF, LINGO3, CLEC10A, MYO18A, NAALADL1, TUBB2A, SLC25A25, SELE, NLRP6, SYNM, PLA2G2A, AC096582.9, MAPK4, MMP28, TMEM176B, NEDD9, PXDC1, SVIL, DGKZ, SLC34A3, CAVIN2, YBX2, SLC12A7, IGSF9B,
GIMAP1-GIMAP5, DAAM2, STAB1, CDC42EP5, RPL36AP51, C1QC, CDH23, GRK2, SUSD6, SSTR4, EIF4HP1, NPPC, RP11-834C11.12, RP11-206L10.2, TINAGL1, PGLYRP4, DMPK, HELZ2, RP11-434H6.2, KCNN3, MMRN2, SLC25A47P1, COL5A3, SLC35D3, FUT3
